transepithelial transport
Homo sapiens, Harmonizome dataset GO Biological Process Annotations 2023

The directed movement of a substance from one side of an epithelium to the other. (Gene Ontology, GO_0070633)

Link: http://amigo.geneontology.org/amigo/term/GO_0070633
Set type: biological process
Association: gene-biological process associations from curated gene annotations
Measurement: association by literature curation

Genes (18):
- ABCB1 (ATP binding cassette subfamily B member 1)
- ABCC1 (ATP binding cassette subfamily C member 1 (ABCC1 blood group))
- ABCC2 (ATP binding cassette subfamily C member 2)
- ABCG2 (ATP binding cassette subfamily G member 2 (JR blood group))
- BEST1 (bestrophin 1)
- CLCN7 (Cl-/H+ antiporter 7)
- CLCNKA (chloride voltage-gated channel Ka)
- CLCNKB (chloride voltage-gated channel Kb)
- CXADR (CXADR cell adhesion molecule)
- GPLD1 (glycosylphosphatidylinositol specific phospholipase D1)
- OSTM1 (osteoclastogenesis associated transmembrane protein 1)
- RHBG (Rh family B glycoprotein)
- RHCG (Rh family C glycoprotein)
- SLC12A2 (solute carrier family 12 member 2)
- SLC1A1 (solute carrier family 1 member 1)
- SLC1A2 (solute carrier family 1 member 2)
- SLC1A3 (solute carrier family 1 member 3)
- SLC26A6 (solute carrier family 26 member 6)
